Gene set: Testicular Hypogonadism
Species: Homo sapiens
Database: Harmonizome dataset DisGeNET Gene-Disease Associations
Link: https://www.disgenet.org/browser/0/1/0/C0151721
Set type: disease
Association: gene-disease associations curated from genetic association studies
Measurement: genetic association by data aggregation from genome-wide association and other genetic association studies

Genes (50):
SPAG5 INSL3 FGF8 WFS1 LEPR TACR3 CYP2R1 SOX9 FGFR1 MEN1 PROK2 NSMF TAC3 ANOS1 EIF2S3 DHH GNRHR CDH23 WDR11 FSHB B4GALNT1 SRY HS6ST1 GNRH1 KISS1
NR5A1 SOHLH1 PCSK1 FGF17 CISD2 SOX3 NR0B1 CHD7 LEP AMH PROKR2 RXFP2 CTNS SPRY4 KISS1R L3MBTL2 G6PC3 LHB DUSP6 BOLL AIRE ALMS1 AR AIP LHCGR
